Phenotype: increased circulating lactate dehydrogenase level
Species: Rattus norvegicus
Database: Rat Genome Database, Mammalian Phenotype annotations
Description: elevated blood level of the tetrameric enzyme that, along with the coenzyme NAD+, catalyzes the interconversion of lactate and pyruvate; measurements of circulating levels are used clinically as a diagnostic indicator of tissue breakdown, some forms of cancer or particular infection types
Identifier: MP:0011971
Synonyms: increased circulating LDH level
Parent terms: is a increased lactate dehydrogenase level; is a abnormal circulating lactate dehydrogenase level; is a increased circulating enzyme level

Genes whose perturbation gives this phenotype (1):
- Il36rn (interleukin 36 receptor antagonist): PMID:32048631
